# aldose 1-epimerase activity

Organism: Gallus gallus
Source: Gene Ontology annotations
Aspect: molecular function
Evidence codes: IBA biological aspect of ancestor; IEA electronic annotation

Catalysis of the reaction: alpha-D-glucose = beta-D-glucose. Also acts on L-arabinose, D-xylose, D-galactose, maltose and lactose.

Genes annotated directly (1):
- GALM (galactose mutarotase): enables, IEA; IBA

Identifier: GO:0004034
Parent terms: is a racemase and epimerase activity, acting on carbohydrates and derivatives
